Organism: Homo sapiens
Source: miEAA, NPInter mature

microRNAs (5):
- hsa-miR-129-5p
- hsa-miR-384
- hsa-miR-425-5p
- hsa-miR-493-5p
- hsa-miR-670-5p

microRNA set: NONHSAG003949
